Organism: Drosophila melanogaster
Source: Alliance of Genome Resources disease annotations
Evidence codes: IEA electronic annotation

Associated genes (1):
- AlaRS-m (Alanyl-tRNA synthetase, mitochondrial): implicated via orthology, IEA based on AARS2 (Hsa)

Disease: combined oxidative phosphorylation deficiency 8
A combined oxidative phosphorylation deficiency characterized by lethal infantile hypertrophic cardiomyopathy and in some cases subtle skeletal muscle and brain involvement that has material basis in homozygous or compound heterozygous mutation in the AARS2 gene on chromosome 6p21.1.
Identifier: DOID:0111479
Synonyms: COMBINED OXIDATIVE PHOSPHORYLATION DEFECT TYPE 8; COXPD8; fatal infantile mitochondrial cardiomyopathy; hypertrophic mitochondrial cardiomyopathy, fatal infantile
Parent terms: is a autosomal recessive disease; is a combined oxidative phosphorylation deficiency
